Gene set: MP_TRANSMISSION_RATIO_DISTORTION
Species: Mus musculus
Database: MSigDB 2026.2.Mm, Mammalian Phenotype Ontology
Description: the frequency that an allele or haplotype in the offspring of an organism deviates from expected Mendelian ratios
Exact source: MP:0004179

Members (33):
- Ppp1r3b (protein phosphatase 1, regulatory subunit 3B)
- Pcsk1 (proprotein convertase subtilisin/kexin type 1)
- Xist (inactive X specific transcripts)
- Mroh2b (maestro heat-like repeat family member 2B)
- Zeb1 (zinc finger E-box binding homeobox 1)
- Fancm (Fanconi anemia, complementation group M)
- Cyp17a1 (cytochrome P450, family 17, subfamily a, polypeptide 1)
- Fos (Fos proto-oncogene, AP-1 transcription factor subunit)
- Rlim (ring finger protein, LIM domain interacting)
- Cttn (cortactin)
- Cpt1a (carnitine palmitoyltransferase 1a, liver)
- Sub1 (SUB1 homolog, transcriptional regulator)
- Nat2 (N-acetyltransferase 2 (arylamine N-acetyltransferase))
- Supv3l1 (suppressor of var1, 3-like 1 (S. cerevisiae))
- Hspd1 (heat shock protein 1 (chaperonin))
- Gem (GTP binding protein overexpressed in skeletal muscle)
- Krt19 (keratin 19)
- Slxl1 (Slx-like 1)
- Vav1 (vav guanine nucleotide exchange factor 1)
- Mmachc (methylmalonic aciduria cblC type, with homocystinuria)
- Tent5a (terminal nucleotidyltransferase 5A)
- Capn2 (calpain 2)
- Odf2 (outer dense fiber of sperm tails 2)
- Abl2 (ABL proto-oncogene 2, non-receptor tyrosine kinase)
- Cd24a (CD24a antigen)
- Mapk1 (mitogen-activated protein kinase 1)
- Capn3 (calpain 3)
- Shb (src homology 2 domain-containing transforming protein B)
- Bpifb1 (BPI fold containing family B, member 1)
- Dyrk1a (dual-specificity tyrosine phosphorylation regulated kinase 1a)
- Cftr (CF transmembrane conductance regulator)
- Gt(ROSA)26Sor (gene trap ROSA 26, Philippe Soriano)
- Pcsk4 (proprotein convertase subtilisin/kexin type 4)
